GO term: cell trailing edge
Species: Rattus norvegicus
Database: Gene Ontology annotations
Description: The area of a motile cell opposite to the direction of movement.
Identifier: GO:0031254
Synonyms: back of cell; trailing edge
Parent terms: is a cellular anatomical structure
Child terms with annotated genes: uropod (15); cell trailing edge membrane (2)
Aspect: cellular component
Evidence codes: ISO sequence orthology

Genes annotated directly (1):
- Prickle1 (prickle planar cell polarity protein 1): is active in, ISO

Further genes annotated to more specific terms (15):
- Icam5 (intercellular adhesion molecule 5)
- Pip5k1b (phosphatidylinositol-4-phosphate 5-kinase type 1 beta)
- Flot2 (flotillin 2)
- Bst1 (bone marrow stromal cell antigen 1)
- Pstpip1 (proline-serine-threonine phosphatase-interacting protein 1)
- Dnm2 (dynamin 2)
- Selplg (selectin P ligand)
- Spn (sialophorin)
- Msn (moesin)
- Scimp (SLP adaptor and CSK interacting membrane protein)
- Flot1 (flotillin 1)
- Ezr (ezrin)
- Icam2 (intercellular adhesion molecule 2)
- Myh9 (myosin, heavy chain 9)
- Pip5k1c (phosphatidylinositol-4-phosphate 5-kinase type 1 gamma)
